Organism: Homo sapiens
Source: Enrichr library Jensen DISEASES
Set type: genes associated with a disease
Resource: http://diseases.jensenlab.org/

Genes (10):
- PYGM (glycogen phosphorylase, muscle associated)
- LPIN1 (lipin 1)
- PGAM2 (phosphoglycerate mutase 2)
- PHKG1 (phosphorylase kinase catalytic subunit gamma 1)
- CTDP1 (CTD phosphatase 1)
- PGK1 (phosphoglycerate kinase 1)
- HADHB (hydroxyacyl-CoA dehydrogenase trifunctional multienzyme complex subunit beta)
- CPT2 (carnitine palmitoyltransferase 2)
- LDHA (lactate dehydrogenase A)
- FDX2 (ferredoxin 2)

Gene set: Myoglobinuria
